Gene set: Abnormal Proacrosomal Vesicle Fusion MP:0031355
Species: Mus musculus
Database: Enrichr library MGI Mammalian Phenotype Level 4 2024
Set type: genes associated with a phenotype
Resource: http://www.informatics.jax.org/

Genes (9):
Smap2, Galnt3, Pfn4, Sox30, Fads2, Slc9a8, Pcsk4, Golga2, AU040320
